Organism: Homo sapiens
Source: miEAA, miRTarBase mature

microRNAs (36):
hsa-miR-24-3p hsa-miR-4312 hsa-miR-8485 hsa-miR-6718-5p hsa-miR-8066 hsa-miR-6754-5p hsa-miR-548an hsa-miR-449c-5p hsa-miR-6847-3p hsa-miR-548au-3p hsa-miR-1301-3p hsa-miR-3714 hsa-miR-6876-3p hsa-miR-8070 hsa-miR-4284 hsa-miR-644a hsa-miR-147b-3p hsa-miR-4291 hsa-miR-626 hsa-miR-6882-3p hsa-miR-34b-5p hsa-miR-6787-3p hsa-miR-4474-3p hsa-miR-761 hsa-miR-5047
hsa-miR-4709-5p hsa-miR-203b-5p hsa-miR-6510-5p hsa-miR-578 hsa-miR-3619-5p hsa-miR-2682-5p hsa-miR-4441 hsa-miR-922 hsa-miR-4270 hsa-miR-7156-3p hsa-miR-214-3p

microRNA set: RASSF4
